Organism: Homo sapiens
Source: Harmonizome dataset HPO Gene-Disease Associations
Set type: phenotype
Association: gene-phenotype associations by mapping disease genes to disease phenotypes
Measurement: association by data aggregation

Genes (89):
- SLC12A6 (solute carrier family 12 member 6)
- MT-TS1 (mitochondrially encoded tRNA serine 1 (UCN))
- SUCLA2 (succinate-CoA ligase ADP-forming subunit beta)
- LMNA (lamin A/C)
- MT-CO2 (mitochondrially encoded cytochrome c oxidase II)
- MT-TF (mitochondrially encoded tRNA phenylalanine)
- MPZ (myelin protein zero)
- WFS1 (wolframin ER transmembrane glycoprotein)
- ERCC6 (ERCC excision repair 6, chromatin remodeling factor)
- KIF1B (kinesin family member 1B)
- NEFL (neurofilament light chain)
- MT-TH (mitochondrially encoded tRNA histidine)
- CPLANE1 (ciliogenesis and planar polarity effector complex subunit 1)
- MT-ND6 (mitochondrially encoded NADH dehydrogenase 6)
- PLA2G6 (phospholipase A2 group VI)
- ERCC8 (ERCC excision repair 8, CSA ubiquitin ligase complex subunit)
- MT-TQ (mitochondrially encoded tRNA glutamine)
- ABHD12 (abhydrolase domain containing 12, lysophospholipase)
- FGD4 (FYVE, RhoGEF and PH domain containing 4)
- CTDP1 (CTD phosphatase 1)
- HSPB1 (heat shock protein family B (small) member 1)
- NEU1 (neuraminidase 1)
- MT-CO3 (mitochondrially encoded cytochrome c oxidase III)
- MT-CO1 (mitochondrially encoded cytochrome c oxidase I)
- SETX (senataxin)
- ARHGEF10 (Rho guanine nucleotide exchange factor 10)
- DYNC1H1 (dynein cytoplasmic 1 heavy chain 1)
- MTMR2 (myotubularin related protein 2)
- ATXN1 (ataxin 1)
- HSD17B4 (hydroxysteroid 17-beta dehydrogenase 4)
- MT-ND4 (mitochondrially encoded NADH dehydrogenase 4)
- IDUA (alpha-L-iduronidase)
- CLPP (caseinolytic mitochondrial matrix peptidase proteolytic subunit)
- TNXB (tenascin XB)
- LARS2 (leucyl-tRNA synthetase 2, mitochondrial)
- MT-TL1 (mitochondrially encoded tRNA leucine 1 (UUA/G))
- PSAP (prosaposin)
- GJC2 (gap junction protein gamma 2)
- AIFM1 (apoptosis inducing factor mitochondria associated 1)
- SBF2 (SET binding factor 2)
- HSPB8 (heat shock protein family B (small) member 8)
- MT-TW (mitochondrially encoded tRNA tryptophan)
- TRPV4 (transient receptor potential cation channel subfamily V member 4)
- CEP126 (centrosomal protein 126)
- EXT1 (exostosin glycosyltransferase 1)
- ARSA (arylsulfatase A)
- LYST (lysosomal trafficking regulator)
- HK1 (hexokinase 1)
- SNAP29 (synaptosome associated protein 29)
- SOX10 (SRY-box transcription factor 10)
- AARS1 (alanyl-tRNA synthetase 1)
- HARS2 (histidyl-tRNA synthetase 2, mitochondrial)
- OPA1 (OPA1 mitochondrial dynamin like GTPase)
- DCAF8 (DDB1 and CUL4 associated factor 8)
- GJB1 (gap junction protein beta 1)
- HYCC1 (hyccin PI4KA lipid kinase complex subunit 1)
- MATR3 (matrin 3)
- NDRG1 (N-myc downstream regulated 1)
- ERCC3 (ERCC excision repair 3, TFIIH core complex helicase subunit)
- FBN1 (fibrillin 1)
- IGHMBP2 (immunoglobulin mu DNA binding protein 2)
- CCT5 (chaperonin containing TCP1 subunit 5)
- SLC25A15 (solute carrier family 25 member 15)
- SPTLC1 (serine palmitoyltransferase long chain base subunit 1)
- FLVCR1 (FLVCR choline and heme transporter 1)
- FIG4 (FIG4 phosphoinositide 5-phosphatase)
- MT-ND5 (mitochondrially encoded NADH dehydrogenase 5)
- MT-ND1 (mitochondrially encoded NADH dehydrogenase 1)
- MED25 (mediator complex subunit 25)
- SH3TC2 (SH3 domain and tetratricopeptide repeats 2)
- GDAP1 (ganglioside induced differentiation associated protein 1)
- RAB7A (RAB7A, member RAS oncogene family)
- LITAF (lipopolysaccharide induced TNF factor)
- PRX (periaxin)
- EXT2 (exostosin glycosyltransferase 2)
- WNK1 (WNK lysine deficient protein kinase 1)
- GALC (galactosylceramidase)
- FXN (frataxin)
- PMP22 (peripheral myelin protein 22)
- MFN2 (mitofusin 2)
- ATXN10 (ataxin 10)
- SACS (sacsin molecular chaperone)
- TPI1 (triosephosphate isomerase 1)
- MTRR (5-methyltetrahydrofolate-homocysteine methyltransferase reductase)
- EGR2 (early growth response 2)
- MT-TS2 (mitochondrially encoded tRNA serine 2 (AGU/C))
- NALCN (sodium leak channel, non-selective)
- SUMF1 (sulfatase modifying factor 1)
- PRPS1 (phosphoribosyl pyrophosphate synthetase 1)

Gene list: abnormality of peripheral nerves
Link: http://compbio.charite.de/hpoweb/showterm?id=HP:0045010
